Transcription factor: AT1G76510
Species: Arabidopsis thaliana
Database: AGRIS AtRegNet

Confirmed direct targets, PMID 25533953 (3):
AT4G35160, IRX6, VND7
